Organism: Homo sapiens
Source: MSigDB 2026.2.Hs, GO biological process

Members (60):
- ARRB1 (arrestin beta 1)
- ARRB2 (arrestin beta 2)
- BPI (bactericidal permeability increasing protein)
- C1QTNF3 (C1q and TNF related 3)
- C5AR2 (complement C5a receptor 2)
- CD200 (CD200 molecule)
- CD200R1 (CD200 receptor 1)
- CD24 (CD24 molecule)
- CSK (C-terminal Src kinase)
- CX3CL1 (C-X3-C motif chemokine ligand 1)
- ELF4 (E74 like ETS transcription factor 4)
- FOXJ1 (forkhead box J1)
- GAS6 (growth arrest specific 6)
- GBA1 (glucosylceramidase beta 1)
- GHRL (ghrelin and obestatin prepropeptide)
- GHSR (growth hormone secretagogue receptor)
- HAVCR2 (hepatitis A virus cellular receptor 2)
- IL10 (interleukin 10)
- IL27RA (interleukin 27 receptor subunit alpha)
- IL37 (interleukin 37)
- IRAK3 (interleukin 1 receptor associated kinase 3)
- KLF2 (KLF transcription factor 2)
- LILRB4 (leukocyte immunoglobulin like receptor B4)
- MIR101-1 (microRNA 101-1)
- MIR105-1 (microRNA 105-1)
- MIR132 (microRNA 132)
- MIR140 (microRNA 140)
- MIR146A (microRNA 146a)
- MIR149 (microRNA 149)
- MIR181A2 (microRNA 181a-2)
- MIR195 (microRNA 195)
- MIR19A (microRNA 19a)
- MIR19B1 (microRNA 19b-1)
- MIR204 (microRNA 204)
- MIR206 (microRNA 206)
- MIR217 (microRNA 217)
- MIR26A1 (microRNA 26a-1)
- MIR338 (microRNA 338)
- MIR365A (microRNA 365a)
- MIR708 (microRNA 708)
- MIR766 (microRNA 766)
- MIR98 (microRNA 98)
- NCKAP1L (NCK associated protein 1 like)
- NLRC3 (NLR family CARD domain containing 3)
- NLRP12 (NLR family pyrin domain containing 12)
- NMB (neuromedin B)
- NMBR (neuromedin B receptor)
- NR1H4 (nuclear receptor subfamily 1 group H member 4)
- ORM1 (orosomucoid 1)
- PTPN22 (protein tyrosine phosphatase non-receptor type 22)
- PTPN6 (protein tyrosine phosphatase non-receptor type 6)
- SELENOS (selenoprotein S)
- SIRPA (signal regulatory protein alpha)
- SLAMF1 (signaling lymphocytic activation molecule family member 1)
- SOCS5 (suppressor of cytokine signaling 5)
- SYT11 (synaptotagmin 11)
- TLR4 (toll like receptor 4)
- TNF (tumor necrosis factor)
- TNFAIP3 (TNF alpha induced protein 3)
- ZC3H12A (zinc finger CCCH-type containing 12A)

Set: GOBP_NEGATIVE_REGULATION_OF_INTERLEUKIN_6_PRODUCTION
negative regulation of interleukin-6 production
Exact source: GO:0032715
